pkig
Homo sapiens, Harmonizome dataset GeneRIF Biological Term Annotations

protein kinase (cAMP-dependent, catalytic) inhibitor gamma. This gene encodes a member of the protein kinase inhibitor family. Studies of a similar protein in mice suggest that this protein acts as a potent competitive cAMP-dependent protein kinase inhibitor, and is a predominant form of inhibitor in various tissues. The encoded protein may be involved in osteogenesis. Alternative splicing results in multiple transcript variants. [provided by RefSeq, Jul 2013] (NCBI Entrez Gene Database, 11142)

Set type: biological term
Association: gene-biological term associations from literature-supported statements describing functions of genes
Measurement: association by literature curation

Genes (2):
LIF, PKIG
